Stickler syndrome 1
Rattus norvegicus, Alliance of Genome Resources disease annotations

A Stickler syndrome that has material basis in heterozygous mutation in the COL2A1 gene on chromosome 12q13.

Identifier: DOID:0080676
Synonyms: AOM; hereditary arthro-ophthalmo-dystrophy; hereditary arthro-ophthalmopathy; hereditary progressive arthroophthalmopathy; Oculoskeletal dysplasia 1; Stickler dysplasia
Parent terms: is a autosomal dominant disease; is a Stickler syndrome
Evidence codes: IEA electronic annotation

Associated genes (1):
- Col2a1 (collagen type II alpha 1 chain): implicated via orthology, IEA based on COL2A1 (Hsa)
